# axolemma

Organism: Canis lupus familiaris
Source: Gene Ontology annotations
Aspect: cellular component
Evidence codes: IEA electronic annotation

The portion of the plasma membrane surrounding an axon; it is a specialized trilaminar random mosaic of protein molecules floating within a fluid matrix of highly mobile phospholipid molecules, 7-8 nm in thickness.

Genes annotated directly (3):
- CNTNAP2 (contactin associated protein 2): located in, IEA
- CHRNA7 (cholinergic receptor nicotinic alpha 7 subunit): located in, IEA
- KCNC1 (potassium voltage-gated channel subfamily C member 1): located in, IEA

Identifier: GO:0030673
Synonyms: axonal membrane
Parent terms: is a neuron projection membrane; part of main axon
